Organism: Rattus norvegicus
Source: SMPDB, Enrichment Map gene sets
Note: members projected from human orthologs

Genes (3):
Cacnb1, Cacna1c, Cacna2d2

Pathway: Felodipine Metabolism Pathway
Identifier: SMP0000619
